# Marburg marburgvirus glycoprotein (gene: GP)

Organism: Homo sapiens
Source: Enrichr library Virus-Host PPI P-HIPSTer 2020
Set type: human proteins that interact, or are predicted to interact, with a virus or viral protein
Resource: http://phipster.org/

Genes (160):
ABL1, AMPH, ANXA11, APC, APOA4, APP, ARHGAP17, ARHGAP42, ARHGEF38, ARHGEF4, ARX, ATM, BAG1, BAG3, BAG4, BAG5, BAIAP2, BAIAP2L2, BIN1, BIN3, BRCA1, CD8A, CDC23, CDCA8, CDK2,
CDKL1, CDKL4, CEP162, CIBAR2, CLTC, CLUH, CSNK2A1, CSNK2A2, CTNNB1, CUL1, CUL3, CUL4B, DCLK1, DNAJA1, DSP, DST, ELAVL1, EP300, ESR1, FCHSD1, FER, FGG, FRK, GABRB1, GABRP,
GRB2, HGS, HOXA1, HOXA3, HOXB8, HSCB, HSPA5, HSPA8, IFIT1B, IQUB, KAT2A, KIR3DS1, LILRB1, LILRB2, MACF1, MAPK3, MAPK4, MAX, MCF2L, MEIS3, MEIS3P1, MEIS3P2, MSN, NKX2-6, OR10H3,
OR4D9, OR51G1, OR5T1, OR6S1, PACSIN2, PACSIN3, PBX1, PBX3, PDPK2P, PIK3R1, PIK3R2, PIK3R3, PKN2, PKN3, PLEC, POU3F1, PPP1R2, PPP1R2B, PPP2CA, PPP2CB, PRC1, PRKCQ, PRKX, PRKY, PSMA4,
PSMB2, PSMB6, PSMB7, PSMD1, PSME3, PSTPIP1, PTK2, PTK6, RAC1, RAD23B, RHOA, SESN1, SFN, SGTA, SIN3A, SIX4, SMARCA4, SNX32, SNX6, SPART, SPTA1, SPTAN1, SPTB, SPTBN1, SPTBN5,
SQSTM1, SRC, STAT1, STAT3, STAT5A, STK3, STK32A, STMN4, STX10, SUMO1, SUMO2, TLN1, TNNI2, TOM1L2, TPM1, TPM2, TPM3, TPM4, TRIM28, TSSK6, TTC28, TUBA1A, TXK, UBC, UBD,
UBQLN1, UBQLN3, VARS1, VPS4A, YWHAB, YWHAE, YWHAG, YWHAH, YWHAQ, YWHAZ
